Set: Regulation of Non-Canonical NF-kappaB Signal Transduction (GO:1901222)
Species: Homo sapiens
Database: Enrichr library GO Biological Process 2026
Set type: genes annotated to a Gene Ontology biological process
Resource: http://www.geneontology.org/

Genes (77):
ACTN4, ADGRG3, ADIPOR1, ADISSP, AGER, APP, BCL3, BMP7, C1QTNF3, C1QTNF4, CCL19, CCN3, CD27, CD86, CPNE1, CYLD, DAB2IP, DDX3X, DLG1, EDA, EIF2AK2, EZR, FOXJ1, HDAC7, IFI35,
IL12B, IL1B, IL23A, LAPTM5, LGALS9, LRRC19, MAP3K7, MKRN2, NLRC3, NLRP12, NLRP2, NLRP3, NMI, NOD1, NOD2, NR3C2, PDCD4, PHB1, PHB2, PPM1A, PPM1B, PTPN22, PYCARD, PYDC2, RASSF2,
RELA, RHOA, RPS3, SASH1, SPHK1, SPI1, TCIM, TNF, TNFRSF11A, TNFSF11, TNFSF14, TRAF1, TRIM15, TRIM21, TRIM26, TRIM40, TRIM44, TRIM55, TRIM56, TRIM6, TRIM60, TRIP6, UACA, UXT, VCP,
ZC3H12A, ZNF268
